Organism: Homo sapiens
Source: miEAA, NPInter mature

microRNAs (2):
hsa-miR-106b-3p hsa-miR-125a-3p

microRNA set: YES1
